anterior presumptive neural plate
Danio rerio, FishEnrichr library Anatomy GeneRIF

Set type: genes linked to the term through PubMed papers that mention both

Genes (37):
192346, anos1a, bmp2b, cdo1, cdx4, cxcl12a, cxcr4b, cyp26a1, cyp26b1, cyp26c1, dbx1b, foxa3, foxp2, fzd7b, gsc, igf1, lef1, lmo4b, meis1b, mycn, nlk2, nr2e1, nr2e3, olig2, otpb,
pax6a, pcdh19, rax, robo2, sfrp1a, six3b, slit1a, wls, wnt8a, zic1, znf503, znf703
